Organism: Bos taurus
Source: Gene Ontology annotations
Aspect: biological process
Evidence codes: IEA electronic annotation; ISS sequence or structural similarity

Genes annotated directly (2):
- GORASP1 (golgi reassembly stacking protein 1): involved in, IEA
- RAPGEF2 (Rap guanine nucleotide exchange factor 2): involved in, ISS

GO term: negative regulation of dendrite morphogenesis
Any process that stops, prevents, or reduces the frequency, rate or extent of dendrite morphogenesis.
Identifier: GO:0050774
Synonyms: down regulation of dendrite morphogenesis; down-regulation of dendrite morphogenesis; downregulation of dendrite morphogenesis
Parent terms: is a negative regulation of cell projection organization; is a regulation of dendrite morphogenesis; is a negative regulation of neurogenesis
Regulates: negatively regulates dendrite morphogenesis
